Organism: Homo sapiens
Source: ChEA3 tissue library, lung
Content: genes co-expressed with the factor in samples of this tissue

Co-expressed genes (300):
ZNF609, SEC16A, IGF1R, PDE8A, MYO18A, KMT2D, EP400, LAMA5, PRR12, CIC, PRRC2B, NCOR2, SETD1B, MPRIP, ARHGAP35, HECTD4, PHKA2, SUPT6H, BLTP2, PDXK, MAML1, TNS3, CDC42BPB, IQSEC2, SLC6A6,
TMEM94, MED13L, SMCR8, ATP2A2, SRRM2, HUWE1, ZZEF1, KANSL1, SETD5, KHNYN, HERC2, ACIN1, SLC38A10, SP1, SIPA1L3, ARHGEF11, KMT2B, NCOA3, PKD1P1, SLC45A4, CREBBP, SRCAP, SLC23A2, RNF213, SIN3A,
DENND11, EP300, HERC2P2, GRAMD1A, ABR, ULK1, TET3, KDM5C, RFX7, DAPK1, CTD-2010I16.1, ATXN2L, ABCC1, TPCN1, SRC, CNOT3, TJP1, ADAMTS10, AFF1, SLC26A1, KSR1, ACACA, LMTK2, RAPGEF1, TBC1D8,
NFAT5, MEGF8, CICP14, ABCC3, SREBF2, PIK3C2B, PRAG1, TTC7A, SFSWAP, PRPF8, CPEB2, PI4KA, PCNX3, TRRAP, GGT8P, RP11-958N24.1, ATXN1L, BCL9L, ZBTB40, EPB41L1, TEP1, NR2C2, PHF2, GLIS3, MYO1E,
TBC1D9B, SLC34A3, CELSR1, MED12, FSCN2, PTPRJ, DMXL2, PTPRM, INF2, RAI1, MLXIP, MTUS1, SMG1, TNRC18, DNM1, GOLGA3, GBF1, TCF20, CPSF7, PLEC, ANKHD1-EIF4EBP3, ATXN7L3, LARP1, NSD1, ZNF507,
ASB7, SPEN, PHRF1, PATL1, CEMIP2, ABCC2, PACS1, CHD3, SNX33, SF1, UBP1, KIAA0319, USP34, DNM2, RAB11FIP3, MAMDC4, PRMT2IP, SMAD6, SLC22A5, CMIP, CNOT12, CUEDC1, MAPK8IP3, ZNRF3, MZF1,
SYMPK, SLC7A5, CEP170B, RP5-862P8.2, ARHGEF10L, GGT1, BAZ2A, CLCN7, NF1, ZBTB7B, AKR1C2, CTNND1, KIFC3, ASIC3, SAMD4B, MYRF, LHX4, TSSK4, TSKU, BCAN, CABIN1, FOXK2, SETD2, SNX18P13, GTF2I,
GCN1, GAA, RNF44, SCAF1, ANAPC2, HSPG2, ECPAS, MARK2, DNHD1, IQSEC1, MFHAS1, PLEKHA6, STAG3, HCFC1, ACTN4, AKAP17A, RAB11FIP1P1, LENG8, RAB15, ZNF646, USP40, CASTOR3P, PPP1R26, VPS13C, WWC3,
ULK3, SBF1, PHF8, POM121, EXOC7, ZBTB39, FBXO11, MBD6, EPS8L2, DUSP16, TATDN2, MAFG, CELF1, USP19, ZXDC, DLG5, LRP5, POGZ, ARHGAP26, RP11-757O6.6, MTOR, PARP6, MID1, CREBZF, MED14,
ADAR, NBEAL2, MED13, MGRN1, SEMA4G, EHBP1, MAFK, LRRC37A4P, KIAA0232, AL589743.1, RBM12, ANKRD52, AXIN1, SHANK2, EME2, REPIN1, RBM10, SLC9A8, MINK1, KLF13, HTT, SMG7, GLIS2, PLXND1, CAPN15,
CHD8, MRTFA, RP11-241F15.10, ANXA4, NEO1, ATRN, RABGAP1, CSNK1D, PKD1, C2orf72, TLNRD1, WNK1, AGRN, TM4SF20, GIT1, MAP7, ADAM10, PILRB, MARF1, FMNL2, VPS13A, ABHD2, RNF103, RP11-384K6.6, PTPRU,
MARCKSL1P1, CH507-42P11.8, MCM3AP, AGFG1, FBRS, WDR81, AKR1C1, RP11-274B21.4, NUP210, SEC24C, ARID1A, SLCO1B3, DGKD, ATG2B, PACSIN2, CHD2, BRPF1, BIRC6, INTS1, KIF13B, EHBP1L1, BCOR, OSBP, TBX18, GPR107

Transcription factor: ZNF592 (zinc finger protein 592)
